# Eif5a

Organism: Mus musculus
Source: miEAA, miRTarBase mature

microRNAs (8):
- mmu-miR-465c-3p
- mmu-miR-465b-3p
- mmu-miR-204-5p
- mmu-miR-434-3p
- mmu-miR-343
- mmu-miR-149-5p
- mmu-miR-465a-3p
- mmu-miR-211-5p
